bronchiole development (GO:0060435)
Mus musculus, miEAA, GO Annotations indirect mature

microRNAs (20):
mmu-miR-709, mmu-miR-466p-3p, mmu-miR-181b-5p, mmu-miR-410-3p, mmu-miR-466o-3p, mmu-miR-130b-3p, mmu-miR-344d-3p, mmu-miR-129-5p, mmu-miR-186-5p, mmu-miR-374b-5p, mmu-miR-466b-3p, mmu-miR-466i-3p, mmu-miR-29b-2-5p, mmu-miR-344e-3p, mmu-miR-466f-3p, mmu-miR-329-3p, mmu-miR-466m-3p, mmu-miR-466c-3p, mmu-miR-369-3p, mmu-miR-362-3p
